Organism: Mus musculus
Source: Enrichr library ENCODE TF ChIP-seq 2015
Set type: target genes near binding peaks of a transcription factor in ChIP experiments
Resource: http://genome.ucsc.edu/ENCODE/downloads.html

Genes (2000):
1300002E11Rik 1700003G18Rik 1700007F19Rik 1700010I14Rik 1700016L04Rik 1700020M21Rik 1700025N23Rik 1700028E10Rik 1700028I16Rik 1700028K03Rik 1700030J22Rik 1700034H15Rik 1700045H11Rik 1700051A21Rik 1700056E22Rik 1700069L16Rik 1700084E18Rik 1700088E04Rik 1700096K18Rik 1810021B22Rik 1810062G17Rik 2010204K13Rik 2310015A10Rik 2310057M21Rik 2410004B18Rik
2410124H12Rik 2510039O18Rik 2610005L07Rik 2610035D17Rik 2810025M15Rik 2810403D21Rik 2900026A02Rik 3110040N11Rik 4632415L05Rik 4732491K20Rik 4930405A21Rik 4930426L09Rik 4930432J09Rik 4930453N24Rik 4930503L19Rik 4930509E16Rik 4931440P22Rik 4933405D12Rik 4933412E12Rik 4933433G15Rik 5430405H02Rik 6430548M08Rik 6820431F20Rik 9330133O14Rik 9530082P21Rik
A230108P19Rik A330035P11Rik A330069E16Rik A630001G21Rik A730008H23Rik AA387883 AA543186 Aaas Aamp Aars2 Aasdh Abca1 Abca14 Abca2 Abca3 Abcb4 Abcd4 Abhd11os Abhd14b Abhd16a Abhd17b Abi1 Ablim2 Ablim3 Abracl
Abtb1 Acbd3 Accs Ackr3 Acot2 Acot9 Acp2 Actb Actl6a Actr5 Acyp2 Adam17 Adam19 Adamtsl5 Adap1 Adap2 Adck5 Adcy7 Adora2a Adpgk Adprm Adss1 Afap1l2 Aff4 Afg1l
Agfg1 Agfg2 Ahctf1 AI316807 AI413582 Aip Aire AK010878 Akap13 Akirin1 Alcam Aldh5a1 Aldh7a1 Alg5 Alkbh2 Alpl Alyref2 Amdhd1 Amfr Amigo3 Anapc13 Anapc2 Anapc7 Angel1 Ank
Ankrd35 Ankrd44 Ankrd52 Ankrd6 Ano10 Ano6 Anp32a Anp32b Antxr1 Anxa5 Anxa7 Aox3 Ap1ar Ap1s2 Ap4b1 Ap4e1 Apbb1ip Apbb2 Apc Apeh Api5 Apmap Apoo Apoo-ps App
Appl1 Aptx Aqr Arcn1 Arfrp1 Arhgap24 Arhgap26 Arhgap39 Arhgdia Arl15 Arl2 Arl5c Arl8b Armc5 Arpc3 Arrb1 Arvcf Asb3 Asb6 Ascl4 Asf1a Asnsd1 Asph Atad2b Atg12
Atg16l1 Atg16l2 Atg5 Atl1 Atmin Atp1b1 Atp2a2 Atp2b1 Atp5f1c Atp5mc2 Atp5me Atp5mj Atp6v1b2 Atp6v1d Atp6v1g2 Atp6v1h Atp7a Atpaf2 Atrip Atxn1l Atxn3 Atxn7l1 Atxn7l2 Auh AV051173
AW495222 AW554918 Axin1 B230208H11Rik B230217C12Rik B230217O12Rik B3galnt1 B4galnt1 B4galt6 Bacc1 Bad Bak1 Bambi-ps1 Banf1 Barhl1 Batf3 Baz2a Bbs12 BC003331 BC004004 BC005537 BC017643 BC022687 BC026585 BC029722
BC030867 BC048403 BC065397 Bcas2 Bccip Bcdin3d Bcl2 Bcl2l13 Bcl7c Bcl9 Bclaf3 Bdh2 Becn1 Bend6 Bicdl2 Bid Bivm Bltp3a Blvra Blvrb Bmp2k Bmyc Bod1l Bola3 Boll
Braf Brd7 Brwd3 Bscl2 Btbd6 Btc Btg1 Btg3 Btrc Bzw1 C030006K11Rik C1qbp C1rl C230035I16Rik C330018D20Rik C530005A16Rik C920021L13Rik Ca13 Cab39 Cab39l Cacna1i Calb2 Calm1 Caly Camk2d
Camk2g Capn1 Capn2 Capn5 Capn7 Carinh Carm1 Cartpt Casd1 Casp8 Catip Catsper2 Cbfa2t2 Cc2d1b Ccar1 Ccar2 Ccbe1 Ccdc12 Ccdc122 Ccdc126 Ccdc134 Ccdc138 Ccdc177 Ccdc6 Ccdc85b
Ccdc88a Ccdc90b Ccm2 Ccnf Ccnj Ccnk Ccnt1 Ccpg1 Cct7 Cd164 Cd200 Cd99l2 Cdadc1 Cdc37 Cdh22 Cdipt Cdk5 Cdkl5 Cebpa Celf1 Celf5 Cemip2 Cenatac Cenpb Cenpi
Cenpp Cenps Cenpw Cep152 Cep170b Cep76 Cep95 Cerk Cers5 Cetn4 Cfap276 Cfap300 Cfap43 Cfap46 Cfap58 Cfap96 Cfdp1 Cgref1 Cgrrf1 Chaf1b Chchd7 Chd1l Chd4 Chd9 Chek2
Chmp1b2 Chpf Chst10 Chst3 Ciao1 Ciao3 Cimip5 Ciz1 Cklf Clcc1 Clcn4 Clcn6 Cldn1 Clec2d Clec2h Clic4 Clip2 Clptm1 Clu Clybl Cmpk1 Cmtm6 Cmtm8 Cmtr1 Cmya5
Cnep1r1 Cnih1 Cnn2 Cntln Cntnap1 Cog2 Coil Col27a1 Col6a2 Commd1 Commd2 Comt Copg2 Coq10b Coq5 Coro1c Cox14 Coxfa4l3 Cpe Cplx2 Cpne3 Cpsf1 Cpsf3 Cpsf4 Cpsf6
Cpt2 Cracdl Crbn Crebbp Crebl2 Creg2 Cript Crls1 Cryz Cse1l Csgalnact2 Csnk1g3 Csnk2a2 Cst3 Ctbs Ctc1 Ctnna1 Ctr9 Ctsa Ctsc Cuedc1 Cul5 Cyb561d1 Cyb5r3 Cyb5r4
Cyp51 Cyren D030056L22Rik D16Ertd472e D330023K18Rik D330050G23Rik D5Ertd579e D5Ertd605e D930048N14Rik Daam1 Dagla Dapk1 Dapk2 Dapp1 Dars2 Daxx Dazap2 Dbil5 Dcaf10 Dcaf11 Dcakd Dclre1b Dcxr Ddb1 Ddb2
Ddx11 Ddx18 Ddx19a Ddx20 Ddx24 Ddx39b Ddx3x Ddx41 Ddx42 Ddx46 Ddx47 Def6 Cr2 Defb36 Dennd10 Dennd2d Deptor Det1 Dexi Dgat1 Dgcr6 Dhfr Dhrs13 Dhrs7 Dhtkd1
Dhx16 Dhx33 Dhx34 Diras2 Dis3 Disp2 Dlst Dna2 Dnaaf4 Dnai1 Dnajc14 Dnlz Dnm1 Dnm2 Dnmbp Dnmt3b Dock3 Dock9 Dop1a Dph1 Dph3 Dph7 Dpp8 Dpp9 Dpy19l1
Dpy19l4 Drc2 Drc4 Drd1 Dstyk Dtd1 Dtymk Dusp12 Dusp28 Dusp5 Dusp8 Dut Dvl1 Dvl3 Dync1li2 Dync2i2 E130018N17Rik E230016M11Rik E330013P04Rik Ebpl Ecd Ece1 Echdc2 Ect2l Edar
Edaradd Edem2 Eef1akmt2 Eef2k Eef2kmt Eeig2 Efcab14 Efr3a Ehd1 Ehd2 Ehd3 Eid2b Eif2b4 Eif3g Eif3i Eif4b Eif5a Eif5b Elac1 Elmo1 Elovl1 Elovl7 Emc4 Eml3 Enc1
Endod1 Endov Enpp5 Entpd4 Entpd6 Entpd7 Eogt Ep300 Epb41 Epb41l4a Epb41l4aos Epdr1 Epha1 Epn2 Eps8 Ercc2 Erfe Erlin2 Ermp1 Erp29 Errfi1 Esco1 Ess2 Esyt1 Esyt2
Etf1 Etfbkmt Ets1 Etv3 Ewsr1 Exd2 Exog Exosc6 Exosc8 Ext2 Extl3 Ezh1 F11r F730043M19Rik Fa2h Faap100 Fads1 Fads6 Faf2 Fam107b Fam114a1 Fam120a Fam124a Fam133b Fam149b
Fam162a Fam171a1 Fam171a2 Fam174a Fam199x Fam219b Fam220a Fam222a Fam241b Fam3a Fam3c Fam43a Fam53a Fam78a Fam91a1 Fam98a Fam98c Fan1 Fanca Farp1 Fbxl5 Fbxo17 Fbxo3 Fbxo36 Fbxo42
Fbxo47 Fbxo6 Fbxo7 Fcho2 Fgd2 Fgd6 Fggy Fhip2a Fhl3 Fhod1 Fignl1 Fip1l1 Fkbp1a Fkbp4 Flii Flnb Flot2 Flrt3 Flt3l Fmc1 Fmnl1 Fmnl3 Fntb Foxa3 Foxc2
Foxn2 Foxred2 Fpgs Fra10ac1 Frg1 Frmd6 Frs3 Fuca1 Fuz Fxn Fxr2 Fyttd1 Fzd5 Gaa Gadd45g Galns Galnt10 Galnt4 Ganab Gata3un Gata6 Gatad1 Gatb Gbe1 Gclm
Gcn1 Gdf7 Gdi1 Gdpd1 Gemin4 Gemin7 Gemin8 Get1 Gfer Gfi1b Gfm1 Gfod1 Gfpt1 Gfra1 Gga1 Gga3 Ggt7 Gid4 Gimap8 Gin1 Gja4 Glb1 Gle1 Gli2 Gltp
Glud1 Gm10941 Gm11346 Gm12359 Gm13031 Gm13286 Gm14379 Gm15408 Gm15772 Gm16677 Gm16845 Gm16998 Gm18409 Gm20324 Gm20337 Gm20604 Gm20753 Gm3230 Gm3336 Gm4285 Gm4532 Gm5069 Gm5126 Gm5476 Gm7334
Gm7854 Gmeb1 Gna14 Gnai3 Gnas Gnaz Gnpda2 Golga3 Gosr1 Got2 Gpatch8 Gpbp1l1 Gpcpd1 Gpi1 Gpr107 Gpr162 Gpr3 Gpt2 Grhl3 Grk4 Grk5 Gstm1 Gstp1 Gtf2a1 Gtf2a2
Gtf2h2 Gtpbp4 Guf1 Gzf1 H13 Hacd3 Hacl2 Haspin Hat1 Hbq1a Hbq1b Hbs1l Hcn1 Hcn3 Hdac10 Hddc3 Heatr6 Hebp2 Hectd1 Hectd2 Hexb Hgsnat Hif1a Hif1an Higd1a
Hint3 Hipk3 Hivep1 Hjurp Hmgxb4 Hmox2 Hnrnpk Hnrnpl Hnrnpul1 Homer3 Hook3 Hoxa5 Hps1 Hps3 Hpse Hs1bp3 Hs3st1 Hs3st3b1 Hs6st1 Hsd3b7 Hsdl1 Hsf1 Hsh2d Hspa8 Htr7
Hyou1 Iars2 Iba57 Idh3g Idnk Idua Ier5 Iffo1 Ifih1 Ift38 Ift46 Ift52 Ift80 Igsf11 Igsf9 Ikbkg Ikzf1 Ikzf3 Il17rd Il20ra Il6 Impdh2 Ing5 Inpp5e Rif1
Ints1 Ints10 Ints11 Ints14 Ints15 Ipo9 Ippk Iqgap1 Iqgap2 Iqsec1 Irag2 Irak1 Irak4 Irf9 Ist1 Itga10 Itga2 Itga4 Itga8 Itga9 Itgb1 Itgb1bp1 Itgb3 Itpa Itpkb
Itpkc Itpr2 Iws1 Jak2 Jkamp Kansl1 Kansl1l Kansl3 Kars1 Katnbl1 Kcnh1 Kcnh4 Kcnip2 Kcnj11 Kcnk10 Kcnk13 Kctd18 Kctd21 Kctd6 Kctd7 Kdelr1 Kdm1a Kdm5b Khnyn Kif13b
Kif15 Kif16b Kif23 Kin Sco1 Kiz Klf2 Klhdc4 Klhl11 Klhl15 Klhl18 Klhl2 Klhl20 Klhl24 Klhl7 Kmt2e Kntc1 Kpna6 Kpnb1 Krtcap2 Ksr1 Kxd1 Lacc1 Lama1 Lamc3
Lap3 Laptm4b Lbr Lca5 Ldah Ldlrad3 Ldlrad4 Leprotl1 Lhfpl7 Liat1 Limd1 Limk2 Lin7b Lix1 Llgl2 Llph Lmbrd1 Lmf1 Lmtk2 Lnx2 LOC100503496 Lpar3 Lpgat1 Lratd2 Lrch1
Lrrc15 Lrrc36 Lrrc59 Lrrc8a Lrrc8d Lrrk1 Lrwd1 Lsm4 Lss Ly6k Lyrm9 Lyset Lzic Mad1l1 Mageb3 Malt1 Man1a Man1a2 Man2a2 Man2b2 Map2k7 Map3k20 Map3k4 Map3k8 Map4
Map4k5 Map7 Mapk14 Mapk1ip1l Mapk9 Mapkapk3 Mapkbp1 Mapt Marchf5 Marchf7 Mars2 Marveld3 Mast1 Matcap2 Matr3 Mblac1 Mblac2 Mbnl3 Mc1r Mc3r Mcfd2 Mcm3ap Mcrip2 Mctp1 Mdc1
Mdm2 Mdn1 Mdp1 Meaf6 Mecom Med13l Med14 Med15 Med18 Med23 Med6 Megf9 Mei4 Meltf Metap1 Mettl22 Mettl5 Mettl8 Mfhas1 Mfng Mfsd6 Mfsd8 Mgat5b Mgll Micos13
Mien1 Mindy1 Mindy2 Mios Mipep Mir1199 MIR193 Mir3086 Mir449c Mir5122 Mir574 Mir718 Miso1 Mitf Mix23 Mknk1 Mlh3 Mllt3 Mmaa Mmgt2 Mnd1 Moap1 Mob1a Mob3b Mob4
Mocs2 Mogs Mpc2 Mpdu1 Mpp7 Mpzl1 Mreg Mrm1 Mrpl20 Mrpl23 Mrpl34 Mrpl38 Mrpl39 Mrpl44 Mrpl57 Mrps16 Mrps2 Mrps28 Mrps5 Ms4a19 Msantd1 Msl3l2 Msrb1 Msto1 Psap
Mtcl2 Mtdh Mterf2 Mterf3 Mtf2 Mthfd1l Mthfd2l Mthfr Mtmr1 Mtmr10 Mtmr6 Mtrex Mtss1 Mtus2 Mybl1 Myh11 Myl6b Mylip Myo19 Myo1b Myo1d Myo5a Myrf N4bp3 Naa15
Naa16 Naa20 Naa60 Naaa Nabp2 Nacc1 Nae1 Nanos1 Naprt Narf Nars2 Nat8f1 Nat8f4 Nbn Ncbp3 Nceh1 Nck1 Nck2 Nckipsd Ncoa5 Ncor2 Nde1 Drg1 Ndrg1 Ndrg3 Ndufa6
Ndufab1 Ndufaf4 Ndufaf6 Ndufb10 Ndufb7 Ndufc1 Ndufs2 Necab2 Necap1 Necap2 Nectin2 Nek2 Nek3 Nek4 Nelfb Nelfcd Nemp2 Nenf Neu1 Nfat5 Nfe2 Nrf1 Nfe2l2 Nfs1 Nhlrc1
Nhlrc3 Nifk Nkd2 Nkiras2 Nle1 Nme1 Nnt Nob1 Noc3l Noct Nol11 Nol12 Nol7 Nomo1 Nop10 Nopchap1 Notum Noxo1 Npat Npc1 Npepl1 Nprl3 Nqo2 Nr2c1 Nrarp
Nrn1l Nsfl1c Nsg2 Nsmce1 Nsmce2 Nsmce3 Nsmce4a Nub1 Nucks1 Nudt17 Nup37 Nup58 Nup98 Nus1 Nvl Nxf1 Nxn Nxph3 Ociad1 Ocrl Odad4 Ogfr Oma1 Optn Or52n4
Orai1 Ormdl1 Osbp2 Osbpl7 Oser1 Osgin2 Otos Otud3 Oxct1 Oxnad1 Oxr1 P2rx4 P4ha1 Pabir1 Pafah1b2 Paip2 Pak4 Palm Pals2 Park7 Parl Parm1 Parpbp Patj Pbdc1
Pcdhga11 Pcdhga3 Pcdhga5 Pcdhgb6 Pcdhgb8 Pcdhgc3 Pced1a Pcid2 Pcnt Pcnx1 Pcnx4 Pcp4 Pcsk7 Pcyox1l Pcyt1a Pdcd10 Pdcd2 Pde12 Pde7a Pdf Pdgfrl Pdrg1 Pds5a Pds5b Pdzd9
Pebp1 Pecr Peg10 Pfdn5 Pfkfb3 Pfkl Pgam5 Pgbd1 Pgghg Pgp Pgrmc2 Phc2 Phf11d Phf7 Phldb2 Phlpp2 Phtf1 Phtf1os Phyh Phykpl Pigb Pigbos1 Pigc Pigw Pih1d1
Pik3c2b Pik3ip1 Pik3r5 Pikfyve Pink1 Pip5k1b Pip5k1c Pir Pitpna Pkig Pkm Pkmyt1 Plcb1 Plcb3 Plcg1 Pld2 Plek2 Plekha1 Plekha2 Plekhf2 Plekhg1 Plk2 Plpp5 Plpp6 Plxna1
Pmm2 Pmpcb Pms1 Pnisr Pnpla2 Pnrc1 Pofut1 Pofut2 Pold1 Polg Polm Polr1f Polr2c Polr2f Polr2j Polr2m Polr3a Polr3e Polrmt Pomk Pon2 Pot1b Pou2af3 Pou2f1 Pou5f2
Ppa2 Ppara Ppard Ppif Ppip5k2 Ppm1f Ppm1h Ppm1l Ppme1 Ppp1ca Ppp1r8 Ppp2cb Ppp2r3a Ppp2r5b Ppp6r1 Ppt1 Prdm1 Prelid3b Prep Prkaa1 Prkab1 Prkag1 Prkag3 Prkce Prkcq
Prmt3 Prpf18 Prpf40b Prpsap1 Prr13 Prr14 Prr3 Prrc2c Prrg4 Prss41 Prss48 Prss50 Prxl2c Psg16 Pskh1 Psma1 Psmc6 Psmd11 Psmd12 Psmd6 Psmd7 Psmf1 Psmg1 Pstk Ptcd1
Ptpmt1 Ptpn20 Ptpn7 Ptpn9 Ptpre Ptprm Ptprv Pura Purb Pus7 Pvalb Pvr Pwwp3a Pxk Pxn Pxylp1 R3hcc1 R3hcc1l Rab10 Rab10os Rab11fip1 Rab12 Rab29 Rab2b Rab32
Rabggta Rad51c Rad51d Radil Rai1 Ralgapa1 Ralgapb Rars1 Rasa2 Rasa4 Rasgef1b Rasgef1c Rasl11b Rasl2-9 Rb1cc1 Rbck1 Rbl1 Rbm19 Rbm38 Rbm43 Rbm45 Rbm48 Rbpjl Rcbtb1 Rcc1
Rcc2 Rcor1 Rdh10 Rdh11 Rdh14 Rell2 Relt Repin1 Retreg1 Retreg2 Rex1bd Rfc2 Rfc3 Rffl Rflnb Rgcc Rgs9 Rhbdd2 Rheb Rhobtb2 Rhot1 Rhou Rin3 Rint1 Riox1
Ripk2 Ripor1 Rmdn1 Rnasel Rnd3 Rnf135 Rnf14 Rnf141 Rnf144a Rnf145 Rnf150 Rnf215 Rnf216 Rnf41 Rnf44 Rnf6 Rnls Rnpepl1 Ro60 Romo1 Ropn1l Ror1 Rpgr Rpia Rpl10a
Rpl11 Rpl21 Rpl22 Rpl26 Rpl27 Rpl35 Rpl36 Rpl36a Rpl38 Rpl5 Rpp14 Rprd1a Rprm Rps15 Rps17 Rps20 Rps3a1 Rps5 Rragc Rras2 Rrp1 Rrp36 Rrs1 Rsf1 Rtbdn
Rtca Rtkn2 Rubcnl Rufy2 Rundc1 Rusc2 Rwdd1 Rwdd3 Rxrb Ryr2 S100a1 S100a13 S100a6 S1pr1 Saal1 Samd10 Sar1a Sarm1 Sart1 Sass6 Sat1 Sbds Sbk2 Scaf8 Scamp2
Scand1 Scap Scaper Scara5 Scarb2 Scly Scmh1 Scn3a Scn8a Scnm1 Scpep1 Scrn2 Sdad1 Sdc4 Sdhaf3 Sec16a Sec24b Selenom Sema3f Sema3g Senp3 Senp5 Serinc3 Serpinb9 Setd1a
Setd1b Setdb2 Aig1 Sf3a3 Sf3b1 Sf3b2 Sfn Sfxn2 Sfxn3 Sfxn5 Sgce Sgms1os1 Sgpp1 Sh3bp2 Sh3glb1 Sh3kbp1 Sh3rf1 Shb Shcbp1 Shf Shmt1 Shprh Siah2 Six3os1 Ska3
Skic8 Slain2 Slc12a2 Slc13a5 Slc16a1 Slc16a10 Slc20a2 Slc22a23 Slc22a4 Gda Slc25a22 Slc25a29 Slc25a37 Slc25a38 Slc26a6 Slc29a3 Slc2a1 Slc30a5 Slc35d2 Slc35e4 Slc35h1 Slc36a1 Slc37a1 Slc38a1 Slc39a7
Slc39a8 Slc44a2 Slc46a3 Slc4a7 Slc4a8 Slc50a1 Slc52a3 Slc75a1 Slc7a6 Slc7a6os Slc9a1 Slf2 Slx1b Smap2 Smarcc2 Smc4 Smim1 Smim12 Smim8 Smndc1 Smpdl3b Smyd3 Snapc5 Snapin Sncb
Snhg15 Snhg17 Snhg26 Snhg6 Snhg7 Snn Snora17 Snora44 Snrk Snrpb2 Snrpd1 Snrpe Sntb2 Snx11 Snx16 Snx18 Snx24 Snx33 Soat1 Sod2 Sorbs1 Sorcs2 Sorl1 Spag1 Spag6
Spart Spata3 Spata33 Spef2 Spg7 Spi1 Spire2 Spns1 Spock1 Sppl2a Spryd4 Sptssa Sra1 Srf Srm Srp9 Srsf5 Srxn1 Ss18l1 Ssbp1 Ssna1 Ssr1 Ssr4 St6gal1 St6galnac3
St6galnac5 Stag1 Stag2 Stard6 Steap1 Stim2 Stip1 Stk4 Stk40 Stmp1 Stoml1 Stoml2 Stox1 Stt3b STXBP3A Stxbp5 Suclg1 Sufu Sulf2 Supt3 Susd6 Sycp2 Syn3 Syngr1 Synj2
Synm Sys1 Syt7 Szrd1 Tab1 Taco1 Tada1 Tada2a Tada2b Tada3 Taf10 Taf1c Taf5 Tafa2 Tafa3 Tal2 Tamm41 Taok3 Tap2 Tapbp Tbc1d2 Tbc1d2b Tbc1d4 Tbcd Tbl1xr1
Tbrg4 Tbx3 Tbx3os2 Tcam1 Tceanc Tcf25 Tchp Tdrkh Tekt5 Terf2ip Tesk1 Tfap4 Tfeb Tfrc Tgm2 Thada Thap2 Thg1l Thoc7 Thra Thumpd1 Thumpd2 Tifa Tigd2 Timmdc1
Timp2 Tle1 Tle3 Tlk1 Tlnrd1 Tlr6 Tma16 Tmbim4 Tmed4 Tmed5 Tmed9 Tmem106c Tmem123 Tmem126a Tmem128 Tmem134 Tmem14a Tmem150a Tmem164 Tmem168 Tmem169 Tmem170 Tmem186 Tmem19 Tmem191
Tmem192 Tmem198 Tmem200a Tmem201 Tmem220 Tmem221 Tmem234 Tmem245 Tmem267 Tmem44 Tmem82 Tmem94 Tmod1 Tmod4 Tmx1 Tnfrsf11a Tnfrsf21 Tns3 Tob1 Toe1 Tomm20l Tomm22 Tomm5 Top3b Tor1aip1
Tor3a Tpcn2 Tpd52l1 Tph2 Tppp3 Tprkb Tpt1 Traf4 Traf5 Traf6 Tram1 Trappc3 Trappc5 Trex1 Trim14 Trim58 Trim69 Trip10 Trmt11 Trmt6 Trmu Trp53 Trp53bp2 Trp53i11 Trpc4ap
Trrap Trub2 Tsc22d3 Tsfm Tspan1 Tstd3 Ttc32 Ttc34 Ttc5 Ttc7b Ttf1 Ttll13 Ttll4 Ttll5 Ttll6 Ttpal Ttyh1 Tuba1c Tuba4a Tubb2a Tubb4b Tubb5 Tubgcp4 Tufm Tusc3
Twsg1 Txnip Txnrd2 Txnrd3 Ubald1 Ubash3b Ubc Ube2d1 Ube2e3 Ube2g1 Ube2i Ube2o Ube2ql1 Ube2r2 Ube2v2 Ube2z Ube3d Ublcp1 Ubqln1 Ubqln4 Ubr2 Ubr7 Ubxn6 Uchl5 Uimc1
Ulk2 Ulk3 Unc13a Unc45a Unc50 Unc5b Uqcc2 Uqcc5 Uqcrc1 Uqcrc2 Uros Usp2 Usp33 Usp42 Usp46 Usp9x Utp20 Utp23 Utp25 Utp6 Vamp5 Vamp8 Vars1 Vasp Vav1
Vgf Vkorc1l1 Vma12 Vps11 Vps35l Vps37c Vps37d Vps4a Vps54 Vps8 Vsir Vta1 Wars2 Wasf1 Washc5 Wbp2 Wdr18 Wdr33 Wdr41 Wdr44 Wdr70 Wdr89 Wfdc10 Wif1 Wipf2
Wiz Wnt1 Wrap53 Wrap73 Wrnip1 Xkr5 Xkr8 Xpo4 Xpo6 Xpo7 Xtbd1 Xylb Yae1d1 Ydjc Ylpm1 Ythdf2 Ywhah Zbtb11 Zbtb12 Zbtb16 Zbtb25 Zbtb33 Zbtb39 Zbtb7a Zc3h10
Zc3h12d Zc3h14 Zc3h15 Zc3h18 Zc3h4 Zc3h6 Zc3h7a Zcchc18 Zcchc4 Zcchc8 Zcwpw1 Zdhhc17 Zdhhc18 Zeb1 Zeb2 Zfc3h1 Zfp110 Zfp113 Zfp128 Zfp14 Zfp142 Zfp143 Zfp2 Zfp212 Zfp219
Zfp251 Zfp28 Zfp280b Zfp281 Zfp282 Zfp319 Zfp341 Zfp346 Zfp354b Zfp362 Zfp36l2 Zfp385a Zfp398 Zfp41 Zfp451 Zfp553 Zfp560 Zfp568 Zfp593 Zfp598 Zfp60 Zfp607a Zfp61 Zfp619 Zfp62
Zfp637 Zfp638 Zfp639 Zfp644 Zfp68 Zfp688 Zfp704 Zfp707 Zfp746 Zfp747 Zfp764 Zfp777 Zfp783 Zfp786 Zfp839 Zfp868 Zfp90 Zfpm1 Zkscan3 Znhit2 Znrf2 Zscan29 Zswim6 Zzz3

Gene set: CTCF spleen mm9
